Organism: Homo sapiens
Source: miEAA, GO Annotations indirect mature

microRNAs (74):
- hsa-let-7a-2-3p
- hsa-let-7c-3p
- hsa-let-7g-3p
- hsa-miR-106b-3p
- hsa-miR-10a-5p
- hsa-miR-1303
- hsa-miR-1343-5p
- hsa-miR-15b-5p
- hsa-miR-16-5p
- hsa-miR-182-5p
- hsa-miR-1827
- hsa-miR-193b-3p
- hsa-miR-196b-3p
- hsa-miR-2110
- hsa-miR-28-5p
- hsa-miR-30c-5p
- hsa-miR-30e-3p
- hsa-miR-3139
- hsa-miR-3150a-3p
- hsa-miR-3173-3p
- hsa-miR-3175
- hsa-miR-3179
- hsa-miR-3202
- hsa-miR-324-3p
- hsa-miR-331-3p
- hsa-miR-4259
- hsa-miR-4266
- hsa-miR-4282
- hsa-miR-4292
- hsa-miR-4428
- hsa-miR-4476
- hsa-miR-4477a
- hsa-miR-450a-2-3p
- hsa-miR-4695-5p
- hsa-miR-4711-3p
- hsa-miR-4722-5p
- hsa-miR-4768-3p
- hsa-miR-4779
- hsa-miR-493-5p
- hsa-miR-511-5p
- hsa-miR-548e-5p
- hsa-miR-548m
- hsa-miR-555
- hsa-miR-5702
- hsa-miR-590-3p
- hsa-miR-592
- hsa-miR-615-3p
- hsa-miR-627-5p
- hsa-miR-6731-5p
- hsa-miR-6742-3p
- hsa-miR-6758-5p
- hsa-miR-6763-5p
- hsa-miR-6791-5p
- hsa-miR-6801-5p
- hsa-miR-6808-5p
- hsa-miR-6810-5p
- hsa-miR-6825-5p
- hsa-miR-6830-3p
- hsa-miR-6844
- hsa-miR-6856-5p
- hsa-miR-6857-5p
- hsa-miR-6861-5p
- hsa-miR-6876-5p
- hsa-miR-6888-5p
- hsa-miR-6891-5p
- hsa-miR-6893-5p
- hsa-miR-708-5p
- hsa-miR-765
- hsa-miR-766-5p
- hsa-miR-8081
- hsa-miR-8085
- hsa-miR-937-5p
- hsa-miR-939-5p
- hsa-miR-940

microRNA set: positive regulation of base-excision repair (GO:1905053)
